increased spleen neoplasm incidence
Mus musculus, Mouse Genome Informatics, Mammalian Phenotype annotations of single-gene genotypes

greater than the expected number of a neoplasm of the spleen, occurring in a specific population in a given time period

Identifier: MP:0005649
Parent terms: is a increased hemolymphoid system tumor incidence

Genes whose perturbation gives this phenotype (4):
- Hat1 (histone aminotransferase 1): Hat1<tm1.1Mrpa>/Hat1<+> PMID:31290578
- Kmt2a (lysine (K)-specific methyltransferase 2A): Kmt2a<tm1(AFF1)Ksy>/Kmt2a<+> PMID:16551973
- Mir146 (microRNA 146): Mir146<tm1.1Bal>/Mir146<tm1.1Bal> PMID:21576471
- Mzf1 (myeloid zinc finger 1): Mzf1<tm1Ppp>/Mzf1<tm1Ppp> PMID:11445537
